Organism: Mus musculus
Source: MSigDB 2026.2.Mm, Mammalian Phenotype Ontology

Members (6):
Daxx, Ddx11, G6pdx, Gm42742, Tbx4, Tjp1

Set: MP_INCREASED_ALLANTOIS_APOPTOSIS
increase in the number of cells of the allantois undergoing programmed cell death
Exact source: MP:0003891
